hsa-miR-223-3p
Homo sapiens, ENCORI (starBase), predicted sites supported by Argonaute CLIP-seq

Targets (1108):
ABI2, ORMDL1, RASA1, AC011511.4, POLR3H, GALNT7, KMT2D, TUBA1A, KLHL11, MKNK2, CTNNB1, RGS5, AL591806.2, TSPYL2, PCDHGA7, EML4, LARP4, RBM23, VGLL4, SEPTIN6, RHOU, AIRIM, SMG1, DHX15, HIPK2,
LYPLA1, ZBTB40, PIK3IP1, MPDZ, ARHGAP19, GOLM1, PLAG1, E2F1, DDIT4, SCARB1, GLUL, GOLT1B, ITPRIPL2, STMN1, PDS5B, MAP4K4, PKN2, APOLD1, AP001931.2, EFEMP1, TTC4, C1orf198, SLF1, CALU, PCDHGA12,
TCAF1, CAPRIN2, DMAC2, ZBTB18, SMURF2, OGA, APC, PCDHGA11, CPEB4, ARRDC3, COX11, CENPN, EIF4H, PEDS1, CHD2, MAP1B, PCDHGC3, OTUD4, TAGLN2, PLXND1, C1orf116, SHISAL1, SERTAD2, CCND2, TMEM167A,
LARP1, RCN2, TPD52L2, RAC1, MBNL3, TMSB4X, RAD9A, ENAH, THAP12, CDH5, HNRNPA3, ATP10D, NAMPT, CTNND1, UHRF1, RTN4, SETBP1, CISD1, UBE2O, KLF2, CNIH1, ANTXR1, ZCCHC14, PEAK1, DPM2,
FOXP1, TENT5A, TNRC6A, REST, POLR3E, RFTN2, CCNT2, FLOT2, LBH, PIK3R3, SERP1, FNIP2, LGI1, NF2, TMF1, SEMA6A, DHRS3, PCM1, TOMM70, BRWD1, DENND5B, MFSD6, STK39, ITPKB, ZBTB26,
HAX1, KPNA3, SLC30A9, DOCK9, DESI2, ANKFY1, BLCAP, PINX1, IBTK, STAT1, CISD2, ATP1B1, IGSF3, ETF1, AC026954.2, TRIM5, VPS4B, FGFR2, AQR, MYO1B, POM121, PGD, LAMB1, RPL23A, TNFAIP1,
LLPH, HPS6, SLK, KMT2A, NCKIPSD, KCTD5, PCDHGB1, SEMA5A, TRAM2, ABL2, ZNF680, DSTYK, CBX5, MASP1, SGPL1, SLC71A2, UBE2Q1, TOR1B, CBFB, TACC1, DNAJB1, KIAA1549L, ZNF480, SPPL2A, TNFRSF11B,
SLC25A12, PCDHGA1, MAT2B, NUDT21, TACSTD2, FAM222B, KDM5A, ZCCHC24, ASH1L, COPS2, PCDHGB7, AGPAT5, KIAA1549, BRPF1, POLE3, FAR1, SLC25A36, INO80D, SNRNP25, DLL4, ST14, FGFRL1, RGS4, NFIA, ATP7A,
RNF11, PPFIBP1, STOM, NHSL3, KDELR1, ZDHHC21, DHX33, MTHFR, SLC35F1, WTAP, PCSK9, GDI1, RBFOX2, SMS, STMND1, CLASP2, SP1, SELENOI, BAZ1B, VGLL3, SMOC1, TRPS1, AK2, TENT4A, ZBTB39,
SHCBP1, CRKL, CDR2, USF2, NOTCH2, DBI, ATRN, LNPEP, FHIP2A, TFRC, DUSP6, PRR14L, EHMT1, ITGA3, KPNB1, ZBED4, LATS2, EEIG1, INSR, CREBL2, GOLGA3, CD83, NEGR1, DNM1L, GABPB2,
AC244197.3, AMFR, TET3, PEX16, EPDR1, CALD1, SDC4, TBC1D4, CNOT7, TMEM143, ZFYVE16, MGAT4A, TSEN2, MARCHF5, PCDHGA4, ZKSCAN8, AC068547.1, ATP2B1, KDM6A, ATXN7L3, LRP12, ALS2, PCDHGC4, SCAF11, PA2G4,
CXCR4, BCCIP, GNPTAB, RALA, PPP4R3A, SEL1L, RAB11FIP2, LRCH4, PRKAR1A, CHUK, FKBP10, RACGAP1, RAVER1, PURA, QSER1, LMO4, SESN3, EXOSC6, LNX2, PCDHGB3, ARPC5, GOSR2, MLLT3, FHL1, APLN,
DERL2, AGO1, NAA50, KLHL23, PTPN2, ZBTB43, BBX, ESF1, AL358472.7, ETV5, MPV17, VAMP3, USP42, CEP57, HSP90B1, LAMP2, ANKRD17, CDS1, RIOK1, GPX3, SRPRA, SLC29A1, CLEC14A, MX1, SNX24,
GMFB, MDM2, TEAD1, SESN2, ZNF697, CBX1, PLBD2, LRP11, KLC1, RAD21, PHC2, PPP2R2C, UBFD1, MECOM, PRKCB, BCOR, PMP2, CDC27, AMOTL2, DNAJC3, SETD1B, XRCC2, TES, GIPC1, MTMR2,
PTPRU, SLC25A4, STIMATE, TCERG1, PHF20, PAFAH1B1, RAB10, PCDHGC5, IGF1R, ARMCX2, NEK6, KIFBP, C19orf47, KLHL21, CCDC47, TRIM14, MAP3K2, NCLN, ONECUT2, SPEN, TMX1, PURB, KDM1B, CISH, KPNA6,
NOVA2, CREBZF, NUP210, FNDC3B, DIRAS2, VPS13B, FDX2, HES1, HOXA9, TNRC6B, CELF1, RAB34, FOXO1, SRF, WHAMM, VEZF1, CC2D1B, CNP, VKORC1L1, TBC1D2B, MTSS1, PCDH1, UBE2W, USP6NL, TRIM25,
CDYL, WBP11, E2F7, NUAK1, STRAP, RBSN, NCOA1, AGO2, USP40, USP16, PPFIA1, SEPTIN4, PDE3B, EAF1, SMAD1, MYBL1, PDE4A, ANKRD13B, LEMD3, PCDHGB2, AGPAT4, NUP58, STC2, NUTF2, DTL,
SH2B3, RNF152, SLC20A1, CCT3, ITGB8, MTUS1, CD164, ALDH1A1, SYAP1, LANCL1, CD99L2, ZFHX3, JRK, MAP3K14, YWHAG, CD59, ATXN1, HMMR, SPRED1, SPATA2, VANGL1, LBR, ZNF107, PHC3, POLR3G,
EPB41L1, ANKRD40, FBXO21, RASGEF1A, REL, INO80, BRMS1L, BMPR2, BMP2K, MMD, LRIG1, ZBTB6, PHF19, LRRC7, NFKBIA, RB1, FIGNL2, MT1E, AL138752.2, RASSF8, F3, IGFBP4, COX6C, SLC39A1, FYTTD1,
SIK1, NTRK2, VCF1, DSN1, PRLR, PHACTR2, PCDHGA9, TMEM18, TRNT1, ANKRD52, RNF4, DOK6, SLC37A3, TP53INP1, SPPL3, RIF1, VXN, CD200R1, NAA30, TOMM5, PDE4D, MKLN1, PRP4K, ERAL1, CNOT1,
PAPOLA, MBNL1, MTTP, USP15, CSTB, HSPB6, FOSL1, ADGRL2, DCP2, SRPK2, TUBA1B, RFX7, CEBPB, BTBD7, SORBS2, AMD1, SYNCRIP, MSMO1, FAM217B, MGA, ADAM9, ZNF704, ULK2, H6PD, WDR26,
ARL6IP1, ANKH, NUP188, ILF3, RBPJ, WDR36, EPAS1, SMAD2, MLF2, RGMB, XIAP, LYPD6, EXOC5, DDIT3, DCLRE1B, AMY2B, YTHDF2, RAD18, CACNG8, NUP50, MRTFB, SORT1, TSLIG3A, FEZ2, PDS5A,
GPX8, NXF1, JCAD, OLA1, PSIP1, DUS4L-BCAP29, RELCH, EDEM1, PSMD7, ITPR3, BAG2, LIPA, MDK, TMEM168, ITGB1, ARMCX1, CHD9, ZNF207, ARL2BP, S1PR2, CHAC1, FBXW7, PTK7, ZNF567, API5,
TAOK3, MOB3B, USP32, VOPP1, FXR2, GPC1, GPATCH8, MSI2, XYLB, RRM2B, G3BP1, MTARC1, SYNGR2, MLEC, ZC3HAV1, PAM, FZD4, CPNE8, SEPTIN8, HP1BP3, TP53, ANKS1A, PI4KB, GRAMD2B, CNTRL,
C5orf24, ARHGAP5, ADGRG1, ZC3H10, EGFR, KCTD9, PPP1R13B, KCTD10, EPB41, PAQR4, MID1IP1, RTL6, CAPRIN1, TCF4, SPRY4, SLC7A2, ITPRID2, ADCY9, GREB1, SART3, SPRTN, SNAP29, GATA6, KMT2C, PCDHGB5,
LNPK, RNF168, CTSL, GGA3, PTBP2, CCN2, SLC12A7, GRB10, CAD, SCARB2, SIAH1, SLC25A38, TIMM10B, SMC2, EIF4G2, MAEA, SHARPIN, NMT1, GRPEL2, LRRC58, SIK2, SLC6A6, HHEX, IRF2BPL, SERPING1,
WASL, MEF2C, UHMK1, DERPC, ERLEC1, ARL5A, AC011511.1, TMEM9B, TJAP1, AEBP2, HAUS6, NSD2, TMEM14C, ARHGDIA, GABPB1, IFT56, BBC3, P2RX4, CLSTN1, TBL1X, AP3D1, LARP4B, RHOB, DUSP10, HLF,
CUL1, TAF7, TMX3, PIP5K1C, APLP2, TMEM47, NDFIP2, NDUFA5, CBR1, RGS2, FAM13A, ARNT2, EPS15, SEPTIN10, RGCC, POGK, ZNRF3, RRP1B, PARP1, DENND6A, RAB2B, CYB5A, RPA1, ASAP1, LAPTM4B,
CAMTA2, LIPG, GFM1, TMEM64, SOX7, INTS14, NUP160, FAM168B, TXNRD1, CUX1, FAM120AOS, EFR3A, AP2B1, HMGCS1, NAP1L4, RNF220, C9orf40, THRB, GASK1B, USP6, RCOR1, AL033529.1, MAPK1IP1L, SLC39A13, SLC5A6,
MAF, PIKFYVE, NUCKS1, FOXP2, BCL2L13, SBF2, NHLRC3, MTRFR, EDC3, ADAMTS19, JMJD1C, EED, BRPF3, FNBP1L, KAT6A, DNAJC6, RRAS2, SDCBP, MROH7-TTC4, RNF34, ASPH, CNEP1R1, CDC7, RAPH1, MAP3K3,
UQCC1, GNG12, PCDHGA3, DYNC1LI2, FAM199X, MTPN, LSM14B, RHOG, PRRC2C, PWWP2A, SEPTIN2, CTDSPL2, PPIL2, GFPT1, ACSL3, SPTLC2, KDSR, ZNF106, DECR1, ARID5B, RABEP1, TMEM250, AL139300.1, PTBP3, PBK,
PRDM1, MED1, PNPLA6, ARHGEF2, CPEB2, BTRC, DUSP2, ZNF148, MSN, RHOF, TMED10, PHIP, EYA3, UBE2L3, H2AZ2, ELL2, ANKRD10, TNS1, MRPS25, CREB3L2, GTF2F1, DDX3X, SLC7A5, PCDHGB4, IL33,
SRSF2, FBXW10B, SLC4A7, GPRC5B, LSM4, TRIM37, STYX, HYCC2, PRELID3B, SEC24C, LAPTM4A, PFKFB2, NSMF, DUS4L, TAF11, KLHL3, GCLM, SLC11A2, LIF, SH3BP4, PCDHGA8, PCDHGB6, VMP1, ECT2, GDI2,
REEP1, SYNRG, DGCR8, C11orf87, PTGS2, ICE2, LRRC8B, BLOC1S6, SLC25A32, MPRIP, PHLPP1, RNF169, PDCL, TPP1, EIF2B1, HOMER1, ARMCX5, TMED2, FAM168A, ALCAM, AKTIP, PDAP1, WDR43, FAT1, PATL1,
SCD, RNF144A, AJUBA, DPH3, GXYLT1, UBXN1, DCAF15, RPS6KB1, POMP, SETD7, RANBP2, ATL2, ZBTB8A, WWP1, PICALM, FCHO2, TMEM209, WSB1, IKZF5, SLC5A3, EFCAB14, ZNF217, DDAH1, DNAJC22, PGP,
PTGFRN, FBXO8, MARCHF3, MRTO4, TMEM65, PCDHGA10, PTN, IGFBP3, ZFYVE26, PLEKHH1, CNOT6, ZBTB10, PGR, RERE, PSEN1, SACS, NCS1, LPP, AL355312.5, ABAT, MECP2, PPP2R5C, MPP7, DPH2, CDK10,
VCPIP1, KIF3B, AC012213.5, PARD6B, EMSY, ARFGEF1, ANP32E, CRMP1, CRIM1, SLC7A6, YAP1, WDR3, FOXO3, WDFY1, SOX5, MSH6, MED11, YRDC, HSPA13, DIPK1A, TMEM33, FLRT2, NRAS, PIK3CA, BACH1,
PIK3R1, MAP4, CHD1, DIP2B, STAU1, NDRG1, RNMT, DKK1, PCDHGA5, SLC43A2, ATP11C, PNPLA3, ZBTB7A, ARPP19, CBR4, ADAR, CDK17, PHF6, SPIRE1, CCNT1, ERO1B, PPIB, SLC46A1, LAYN, CAPN7,
ITGA5, MACC1, PLEKHA3, FUBP3, SLC8A1, STK40, RAB8B, ATIC, ARK2N, UBLCP1, PTAR1, SEC61A1, ICAM1, LMBR1, HSPB8, SLC23A2, NIP7, PCDHGA2, PIK3C2A, TGFBR2, SFT2D1, RMDN3, ATOX1, CDKN2AIP, SELENON,
CNOT6L, ZNF445, BAZ2A, MRFAP1L1, GNAI3, RBM3, CDKN1B, F11R, GPHN, TRMT10C, RBM5, CCDC186, ACTR3B, PLAGL2, AGGF1, IRS2, TIMP2, RUBCN, RTL8B, FAM234A, TTC19, NEBL, TBC1D9B, GOPC, GCH1,
DCAF12, PEX19, CTSB, KIAA1191, PGAM1, PTGES3, IKBIP, SLC39A14, AC009879.3, TRAPPC6B, BAALC, CSF1, BRD1, ESD, CFL2, GSE1, MXRA5, PDZD8, DST, SCAF8, TSC22D1, POLR1F, SAMD4B, PIGN, IDS,
MEF2D, INHBB, IL6ST, RRBP1, PAK2, OCRL, PTPN11, RGS1, MCFD2, RMND5B, CKAP2, GATAD2A, STXBP3, AHCTF1, NHP2, ZNF696, ZNF746, STRN3, PCDHGA6, HNRNPH1, GPR158, XIRP2, COX8A, NR1H2, ZEB1,
METTL13, NDUFAF3, BMF, MSRB3, CDC73, TWF1, ZNF844, DERL1, QKI, MIDEAS, SNIP1, SLC9A6, TGFBR3, PARVA, CHTF8, KMT5B, SUDS3, CD276, UBE2A, NEURL4, FNBP1, NAB1, PRXL2A, TAF5, TBC1D5,
ARID1A, RNPC3, MFHAS1, GTPBP1, SP3, DBT, CLCN6, STX6, SKI, DOCK4, ZC3H12C, CSNK1A1, CALM3, IGF2BP1, GNAO1, PALM2AKAP2, ZNF28, ZNF512B, LSM8, RALGAPB, YOD1, RAB1A, UBR1, TMEM41A, POM121C,
ACTB, RYBP, ARL1, LSS, NMNAT2, LIPH, ZSCAN25, FUT8
